# abnormal mating receptivity

Organism: Mus musculus
Source: Mouse Genome Informatics, Mammalian Phenotype annotations of single-gene genotypes

deviation from the normal cycle or inability of females to respond favorably to males that initiate sexual behavior

Genes whose perturbation gives this phenotype (7):
- Arid5b (AT-rich interaction domain 5B): Arid5b<tm1Pjh>/Arid5b<tm1Pjh> PMID:11483573
- Esr1 (estrogen receptor 1 (alpha)): Esr1<tm1Ksk>/Esr1<tm1Ksk> PMID:8248223
- Fuom (fucose mutarotase): Fuom<tm1Ckp>/Fuom<tm1Ckp> PMID:20609214; Fuom<tm1Ckp>/Fuom<+> PMID:20609214
- Il5 (interleukin 5): Il5<tm1Kopf>/Il5<tm1Kopf> PMID:11058459
- Nhlh2 (nescient helix loop helix 2): Nhlh2<tm1Irk>/Nhlh2<tm1Irk> PMID:15465527
- Pgr (progesterone receptor): Pgr<tm1Bwo>/Pgr<tm1Bwo> PMID:7557380
- Vmn2r115 (vomeronasal 2, receptor 115): Vmn2r115<em1Ktou>/Vmn2r115<em1Ktou> PMID:30367054

Identifier: MP:0001376
Synonyms: abnormal lordosis behavior
Parent terms: is a abnormal sexual interaction
